microRNA set: membrane depolarization during atrial cardiac muscle cell action potential
Species: Homo sapiens
Database: miEAA, miRPathDB GO Biological process mature

microRNAs (7):
- hsa-miR-208a-3p
- hsa-miR-208b-3p
- hsa-miR-2110
- hsa-miR-3150a-3p
- hsa-miR-450a-2-3p
- hsa-miR-6763-5p
- hsa-miR-6810-5p
